Organism: Homo sapiens
Source: miEAA, miRTarBase mature

microRNAs (1):
- hsa-miR-335-5p

microRNA set: RGS8
